PMC6994417-41379 2019 279 MOESM1 ESM.docx-6-Genes Up-regulated In FAT1 Mutated Vs FAT1 Wild-Type Cases 1
Homo sapiens, Enrichr library Rummagene signatures

Study: PMC6994417
Set type: gene sets mined from supplementary tables of open-access papers
Resource: https://rummagene.com/

Labelled up (220):
TAC4, TSTD2, FGF11, SCG2, TENT5B, PTCHD1, DDN, VWC2, SLC35G5, USP9Y, LYZ, MAGEA4, TNMD, GJB2, AKR1C1, SLITRK5, MAGEA2, HOXC10, GPR25, MAGEA8, AKR1B15, GNG8, FAM13C, AKR1B10, ZNF366,
LMOD1, RHCE, JMJD7-PLA2G4B, SEC24C, SULT1C2, PTPN5, LDB3, GATD3, SEL1L2, HSPB6, AKR1C3, MAGEA6, SH3BP5, ADH1A, SLC19A3, CCN5, CHI3L1, EIF2S3B, CD160, SLC35G6, DHRS2, MALL, MAGEA10, RANBP2, CCL3L3,
ASPG, MATR3, EIF2S3, ADH1B, MAGEA2B, PCP4, FAXC, ALDH1L1, DNASE2B, MAGEA1, AKR1C2, PCDHGC3, ATP6V0D2, DIO3, JPH2, RGS13, MAPK4, IL23R, PNCK, RBM20, SCT, CRACD, TRDN, RHD, SIGLEC6,
CBLN2, RSPH6A, SP5, FRRS1, PALM2AKAP2, HOGA1, CCNK, ABRA, RIMBP2, PROX2, ATP1A2, BHLHA15, MAGEA3, CCL3L1, ICOSLG, CBS, NLGN4X, CNN1, GABRR2, HSPB7, PAX2, EIF1AY, CCL18, PPP1R1A, MYOCD,
NT5C2, TMSB4X, TFAP2C, PLA2G2A, TXNDC5, HTR2A, NID2, TRARG1, PKHD1, TMEM35A, NLGN4Y, U2AF1, FAP, LINGO2, ADCYAP1, SLC35G3, MYL9, LMO3, GSTM1, ZFP57, ERICH2, CCL17, GSDMC, DCAF12L2, CALB2,
GRIA2, ERICH6B, ACTG2, HOXA9, KDM5D, PNMA5, KLHL11, PRKAA2, KLRK1, CCL3, AKR1C4, LEP, KLRC4-KLRK1, AICDA, ZBED6, OSR2, SAA1, HOXA10, SLC25A41, CCDC73, NPTX2, IGFN1, HOXA11, LDHC, CTNND2,
CMTM1, CD33, COL6A5, IGF2BP3, GSTM5, CYP27B1, MMP12, PLIN4, NOMO2, HS6ST3, MAGEA11, MAGEA9B, MINAR2, ZNF878, PCDHAC2, POU3F2, ZNF770, P2RY12, CCL24, BCHE, DAB1, MAGEA9, NPPC, LRFN2, SAA2,
PNMT, DDX3Y, EIF4A1, CEP295, DES, COX7A1, MT3, KCNE1, MASP2, SLC35G4, ABCB5, RPS4X, MSH5, DCAF12L1, PMM2, CRYAB, NOMO1, MAGEA12, IGF2BP1, GIMAP5, ADH1C, UTY, TFF3, CRYBG3, SIK1,
IL13RA2, MBOAT1, PCYT1B, SUCNR1, WFDC2, GPR15, SCHIP1, NOMO3, NTS, CGA, CHIT1, ITPRIPL2, NKX2-1, PASD1, PPP1R14A, PLA2G4B, EIF1AX, CIDEC, EGFL8, FAT3
